Organism: Arabidopsis thaliana
Source: Gene Ontology annotations
Aspect: biological process
Evidence codes: IEA electronic annotation; IGI genetic interaction; IMP mutant phenotype; ISS sequence or structural similarity; TAS traceable author statement

Genes annotated directly (10):
- AT3G05320 (O-fucosyltransferase family protein): involved in, IEA
- MAA3 (P-loop containing nucleoside triphosphate hydrolases superfamily protein): acts upstream of or within, IMP PMID:11003848
- MEK1 (MAP kinase/ ERK kinase 1): acts upstream of or within, IGI with MKK7, MKK4, MKK9, MPK3 PMID:32890733
- MKK2 (MAP kinase kinase 2): acts upstream of or within, IGI with MKK7, MKK4, MKK9, MPK3 PMID:32890733
- MKK4 (mitogen-activated protein kinase kinase 4): acts upstream of or within, IGI with MKK7, MKK4, MKK9, MPK3 PMID:32890733
- MKK7 (MAP kinase kinase 7): acts upstream of or within, IGI with MKK7, MKK4, MKK9, MPK3 PMID:32890733 | involved in, IEA
- MKK9 (MAP kinase kinase 9): acts upstream of or within, IGI with MKK7, MKK4, MKK9, MPK3 PMID:32890733 | involved in, IEA
- MPK3 (mitogen-activated protein kinase 3): acts upstream of or within, IGI with MKK7, MKK4, MKK9, MPK3 PMID:32890733
- SPH1 (S-protein homologue 1): acts upstream of or within, ISS PMID:10344198
- SPH8 (S-protein homologue 8): acts upstream of or within, ISS PMID:10344198

Shown not to apply (1):
- RK1 (receptor kinase 1): involved in, TAS PMID:16668863

Further genes annotated to more specific terms (27):
AT1G10180, AT1G28400, AT2G16535, AT2G17010, AT2G29790, AT2G33850, AT4G13266, AT5G11400, AT5G11410, AT5G61605, EXO84B, GRP17, POP2, REN1, RGTB1, SEC10, SEC10b, SEC15A, SEC15B, SEC3A, SEC3B, SEC5A, SEC5B, SEC6, SEC8,
SNF4, YAO

GO term: pollen-pistil interaction
The interaction between a pollen grain and pistil.
Identifier: GO:0009875
Synonyms: pollen-gynoecium interaction
Parent terms: is a cell communication; part of pollination
Child terms with annotated genes: pollen hydration (3); pollen tube adhesion (2); acceptance of pollen (13); pollen-stigma interaction (8); rejection of pollen from other species (1)
